GO term: L-histidine N-acetyltransferase activity
Species: Macaca mulatta
Database: Gene Ontology annotations
Description: Catalysis of the reaction: L-histidine + acetyl-CoA = N(alpha)-acetyl-L-histidine + CoA + H+.
Identifier: GO:0047981
Synonyms: histidine N-acetyltransferase activity
Parent terms: is a L-amino-acid N-acetyltransferase activity
Aspect: molecular function
Evidence codes: IEA electronic annotation

Genes annotated directly (1):
- NAT16 (N-acetyltransferase 16 (putative)): enables, IEA
